Organism: Danio rerio
Source: ZFIN single-gene phenotypes, by affected structure or process
Aspect: biological process

Genes whose perturbation gives this phenotype (6):
- atp6ap1b (ATPase H+ transporting accessory protein 1b): (process quality) atp6ap1b<au82/au82> ZDB-PUB-081008-15; (process quality) atp6ap1b<hi112Tg/hi112Tg> ZDB-PUB-081008-15
- atp6v0d1 (ATPase H+ transporting V0 subunit d1): (process quality) atp6v0d1<hi2188bTg/hi2188bTg> ZDB-PUB-081008-15
- exoc5 (exocyst complex component 5): (decreased process quality) exoc5<sa23168/sa23168> (AB/TU) ZDB-PUB-210603-10
- sema6ca (sema domain, transmembrane domain (TM), and cytoplasmic domain, (semaphorin) 6Ca): (decreased process quality) sema6ca<ca303/ca303> (TL) ZDB-PUB-210407-56; (decreased process quality) sema6ca<ca302/ca302> (TL) ZDB-PUB-210407-56; (decreased process quality) sema6ca<ca302/ca302>; mw68Tg ZDB-PUB-210407-56
- smarca4a (SWI/SNF related BAF chromatin remodeling complex subunit ATPase 4a): (process quality) smarca4a<a50/a50> (AB) ZDB-PUB-140318-13
- yap1 (Yes1 associated transcriptional regulator): (process quality) yap1<mw69/mw69> ZDB-PUB-150726-2; (process quality) yap1<mw48/mw48> ZDB-PUB-150726-2

Phenotype: retinal pigment epithelium development
The progression of the retinal pigment epithelium over time, from its initial formation to the mature structure. The retinal pigment epithelium is the melanin-containing layer of cells between the retina and the choroid that absorbs scattered and reflected light and removes waste products produced by the photoreceptor cells.
Identifier: GO:0003406
Parent terms: is a epithelium development; part of retina development in camera-type eye
